ATP-dependent protein folding chaperone
Gallus gallus, Gene Ontology annotations

Binding to a protein or a protein-containing complex to assist the protein folding process, driven by ATP hydrolysis.

Identifier: GO:0140662
Parent terms: is a protein folding chaperone; is a ATP-dependent activity
Aspect: molecular function
Evidence codes: IEA electronic annotation

Genes annotated directly: enables, IEA (18):
CCT4 SUMF2 CLPX LONP1 HSP90B1 CCT6A HSP90AB1 TCP1 CCT7 HSP90AA1 CCT3 CCT5 CCT2 DNAJA3 TOR1A HSPD1 TRAP1 CCT8
